Organism: Rattus norvegicus
Source: Gene Ontology annotations
Aspect: biological process
Evidence codes: ISO sequence orthology

Genes annotated directly (1):
- Hnf1b (HNF1 homeobox B): involved in, ISO

Shown not to apply (1):
- Hnf1a (HNF1 homeobox A): involved in, ISO

GO term: regulation of pronephros size
Any process that modulates the size of a pronephric kidney.
Identifier: GO:0035565
Synonyms: regulation of pronephric kidney size
Parent terms: is a regulation of kidney size; part of pronephros morphogenesis
